# endosomal vesicle fusion

Organism: Sus scrofa
Source: Gene Ontology annotations
Aspect: biological process
Evidence codes: IBA biological aspect of ancestor; IEA electronic annotation

The homotypic fusion of endocytic vesicles to form or add to an early endosome.

Genes annotated directly (2):
- VPS8 (VPS8 subunit of CORVET complex): involved in, IBA
- TGFBRAP1 (transforming growth factor beta receptor associated protein 1): involved in, IBA

Genes annotated directly: involved in, IEA (5):
ANKFY1, LOC100519098, RAB14, VPS41, VPS4A

Identifier: GO:0034058
Synonyms: endosome vesicle fusion
Parent terms: is a vesicle fusion
